response to singlet oxygen
Mus musculus, Gene Ontology annotations

Any process that results in a change in state or activity of a cell or an organism (in terms of movement, secretion, enzyme production, gene expression, etc.) as a result of a singlet oxygen stimulus. Singlet oxygen is a dioxygen (O2) molecule in which two 2p electrons have similar spin. Singlet oxygen is more highly reactive than the form in which these electrons are of opposite spin, and it is produced in mutant chloroplasts lacking carotenoids and by leukocytes during metabolic burst.

Identifier: GO:0000304
Parent terms: is a response to reactive oxygen species
Aspect: biological process
Evidence codes: IEA electronic annotation; ISO sequence orthology

Genes annotated directly (1):
- Fyn (Fyn proto-oncogene, Src family tyrosine kinase): involved in, ISO; IEA
